Organism: Sus scrofa
Source: Gene Ontology annotations
Aspect: biological process
Evidence codes: IEA electronic annotation; ISS sequence or structural similarity

Genes annotated directly (2):
- SEMA4D (semaphorin 4D): involved in, IEA
- RHOA (ras homolog family member A): involved in, ISS; IEA

Further genes annotated to more specific terms (1):
FBN2

GO term: bone trabecula morphogenesis
The process of shaping a trabecula in bone. A trabecula is a tissue element in the form of a small beam, strut or rod.
Identifier: GO:0061430
Parent terms: is a trabecula morphogenesis
Child terms with annotated genes: bone trabecula formation (1)
